# Usher Syndrome, Type III

Organism: Homo sapiens
Source: DisGeNET, all sources
Class: Disease or Syndrome

Score 0.3 or more (7):
CLRN1, MYO7A, HARS1, MT-TS2, ARSG, PCDH15, CEP78

Score 0.1 to 0.3 (1):
- CLRN1-AS1 (CLRN1 antisense RNA 1)

Score below 0.1, mostly text-mined (5):
ABHD12, ENG, USH2A, ISG15, GPR171

UMLS: C1568248
